metal ion binding (GO:0046872)
Drosophila melanogaster, FlyEnrichr library GO Molecular Function 2018

Set type: genes annotated to a Gene Ontology molecular function

Genes (106):
- aay (astray)
- Acam (Androcam)
- Amy-d (Amylase distal)
- Amy-p (Amylase proximal)
- aralar1 (aralar1)
- awd (abnormal wing discs)
- azot (ahuizotl)
- beta4GalT7 (beta-4-galactosyltransferase 7)
- Cad74A (Cadherin 74A)
- Cad86C (Cadherin 86C)
- Cad87A (Cadherin 87A)
- Cad88C (Cadherin 88C)
- Cad89D (Cadherin 89D)
- Cad96Cb (Cadherin 96Cb)
- Cad99C (Cadherin 99C)
- CadN (Cadherin-N)
- CadN2 (Cadherin-N2)
- Cadps (Calcium-dependent secretion activator)
- CalpA (Calpain-A)
- CalpB (Calpain-B)
- Cals (Calsyntenin)
- Calx (Na/Ca-exchange protein)
- Cam (Calmodulin)
- CanB (Calcineurin B)
- CanB2 (Calcineurin B2)
- Cbp53E (Calbindin 53E)
- CG11267 (uncharacterized protein)
- CG11638 (uncharacterized protein)
- CG13526 (uncharacterized protein)
- CG13898 (uncharacterized protein)
- CG17271 (uncharacterized protein)
- CG17272 (uncharacterized protein)
- CG17493 (uncharacterized protein)
- CG17593 (uncharacterized protein)
- CG17698 (uncharacterized protein)
- CG17770 (uncharacterized protein)
- CG30378 (uncharacterized protein)
- CG31650 (uncharacterized protein)
- CG31802 (uncharacterized protein)
- CG31924 (uncharacterized protein)
- CG31960 (uncharacterized protein)
- CG32812 (uncharacterized protein)
- CG5024 (uncharacterized protein)
- CG5556 (uncharacterized protein)
- CG5561 (uncharacterized protein)
- CG5565 (uncharacterized protein)
- CG9406 (uncharacterized protein)
- CG9920 (uncharacterized protein)
- Clic (Chloride intracellular channel)
- Cnx14D (Calnexin 14D)
- Cpn (Calphotin)
- Crys (Crystallin)
- Dph3 (Diphthamide biosynthesis 3)
- Dref (DNA replication-related element factor)
- ds (dachsous)
- dUTPase (Deoxyuridine triphosphatase)
- Eip63F-1 (Ecdysone-induced protein 63F 1)
- Esyt2 (Extended synaptotagmin-like protein 2)
- Fen1 (Flap endonuclease 1)
- Fign (Fidgetin)
- fliI (flightless I)
- Frq1 (Frequenin 1)
- ft (fat)
- grass (Gram-positive Specific Serine protease)
- Gs1l (GS1-like)
- Itpr (Inositol 1,4,5,-trisphosphate receptor)
- kug (kugelei)
- Mctp (Multiple C2 domain and transmembrane region protein)
- MICU1 (Mitochondrial calcium uptake 1)
- Miro (Mitochondrial Rho)
- MtnA (Metallothionein A)
- MtnB (Metallothionein B)
- MtnC (Metallothionein C)
- MtnD (Metallothionein D)
- MtnE (Metallothionein E)
- myd (mayday)
- Nca (Neurocalcin)
- Nmdmc (NAD-dependent methylenetetrahydrofolate dehydrogenase)
- Nrg (Neuroglian)
- qua (quail)
- regucalcin (regucalcin)
- Ret (Ret oncogene)
- Rpe (Ribulose-5-phosphate-3-epimerase)
- RyR (Ryanodine receptor)
- scf (supercoiling factor)
- Scp2 (Sarcoplasmic calcium-binding protein 2)
- shg (shotgun)
- smp-30 (Senescence marker protein-30)
- Sod2 (Superoxide dismutase 2 (Mn))
- SPARC (Secreted protein, acidic, cysteine-rich)
- spel1 (spellchecker1)
- Stim (Stromal interaction molecule)
- Syt1 (Synaptotagmin 1)
- Syt12 (Synaptotagmin 12)
- Syt4 (Synaptotagmin 4)
- Syt7 (Synaptotagmin 7)
- Sytalpha (Synaptotagmin alpha)
- Sytbeta (Synaptotagmin beta)
- Tctp (Translationally controlled tumor protein)
- TpnC25D (Troponin C at 25D)
- TpnC4 (Troponin C isoform 4)
- TpnC41C (Troponin C at 41C)
- TpnC47D (Troponin C at 47D)
- TpnC73F (Troponin C at 73F)
- up (upheld)
- Ype (Yippee)
